Organism: Drosophila melanogaster
Source: FlyEnrichr library GO Biological Process GeneRIF Predicted zscore
Set type: genes predicted for the term from their co-expression with genes already linked to it

Genes (45):
- Rbf (Retinoblastoma-family protein)
- Blm (Bloom syndrome helicase)
- asp (abnormal spindle)
- Ranbp21 (Ranbp21)
- elg1 (enhanced level of genomic instability 1)
- rig (rigor mortis)
- srl (spargel)
- ADD1 (ADD domain-containing protein 1)
- Girdin (girdin)
- Mcm2 (Minichromosome maintenance 2)
- Polr2A (RNA polymerase II subunit A)
- mod(mdg4) (modifier of mdg4)
- Sfmbt (Scm-related gene containing four mbt domains)
- east (enhanced adult sensory threshold)
- H (Hairless)
- bin3 (bicoid-interacting protein 3)
- PolD1 (DNA polymerase delta subunit 1)
- spd-2 (spindle defective 2)
- Cenp-C (Centromeric protein-C)
- Top2 (Topoisomerase 2)
- nito (spenito)
- Nup154 (Nucleoporin 154kD)
- msl-1 (male-specific lethal 1)
- mu2 (mutator 2)
- polybromo (polybromo)
- woc (without children)
- lin (lines)
- Acf (ATP-dependent chromatin assembly factor large subunit)
- dx (deltex)
- Mgtor (Megator)
- yem (yemanuclein)
- mus101 (mutagen-sensitive 101)
- Set8 (SET domain containing 8)
- hop (hopscotch)
- Sas-4 (Spindle assembly abnormal 4)
- CoRest (CoRest)
- Pcl (Polycomblike)
- hang (hangover)
- msk (moleskin)
- dup (double parked)
- CycE (Cyclin E)
- E(bx) (Enhancer of bithorax)
- Bap170 (Brahma associated protein 170kD)
- Nup358 (Nucleoporin 358kD)
- Nup153 (Nucleoporin 153kD)

Gene list: histone exchange (GO:0043486)
